# DG(18:1(9Z)/18:3(9Z,12Z,15Z)/0:0)

Organism: Homo sapiens
Source: Harmonizome dataset HMDB Metabolites of Enzymes
Set type: metabolite
Association: protein-metabolite associations by manual literature curation
Measurement: association by literature curation

Genes (120):
AGK AKAP13 ARAF ARHGAP29 ARHGAP45 ARHGEF2 ARHGEF28 AWAT1 AWAT2 BRAF CDC42BPA CDC42BPB CDC42BPG CDIPT CDS1 CDS2 CEL CHN1 CHN2 CHPT1 CIT DAGLA DAGLB DEF8 DGAT1
DGAT2 DGAT2L6 DGKA DGKB DGKD DGKE DGKG DGKH DGKI DGKK DGKQ DGKZ GAL3ST1 GMIP KSR1 KSR2 LIPC LIPE LIPF LIPG LPL MOGAT1 MOGAT2 MOGAT3 MYO9A
MYO9B PCYT1A PDZD8 PGS1 PITPNM1 PLCB1 PLCB2 PLCB3 PLCB4 PLCD1 PLCD3 PLCD4 PLCE1 PLCG1 PLCG2 PLCH1 PLCH2 PLCZ1 PLEKHM1 PLEKHM1P1 PLEKHM3 PLPP1 PLPP2 PLPP3 PNLIP
PNLIPRP1 PNLIPRP2 PNLIPRP3 PNPLA2 PNPLA3 PNPLA4 PRKCA PRKCB PRKCD PRKCE PRKCG PRKCH PRKCI PRKCQ PRKCZ PRKD1 PRKD2 PRKD3 RACGAP1 RAF1 RAPGEF2 RASGRP1 RASGRP2 RASGRP3 RASGRP4
RASSF1 RASSF5 ROCK1 ROCK2 SGMS1 SGMS2 SNTG1 STAC STAC2 STAC3 TNS2 TRPC3 TRPC6 TRPC7 UNC13A UNC13B UNC13C VAV1 VAV2 VAV3

Link: http://www.hmdb.ca/metabolites/HMDB07221
